GO term: response to magnesium ion
Species: Escherichia coli K-12
Database: Gene Ontology annotations
Description: Any process that results in a change in state or activity of a cell or an organism (in terms of movement, secretion, enzyme production, gene expression, etc.) as a result of a magnesium ion stimulus.
Identifier: GO:0032026
Parent terms: is a response to metal ion
Child terms with annotated genes: cellular response to magnesium ion (3)
Aspect: biological process
Evidence codes: IDA direct assay

Genes annotated directly (2):
- mgtL (leader peptide MgtL): acts upstream of or within, IDA PMID:29100053
- pgpA (phosphatidylglycerophosphatase A): involved in, IDA PMID:21148555

Further genes annotated to more specific terms (3):
borD mgrB mgtA
